Disease: Apert syndrome
Species: Homo sapiens
Database: DisGeNET, all sources
UMLS: C0001193
Class: Congenital Abnormality

Score 0.3 or more (2):
- FGFR2 (fibroblast growth factor receptor 2)
- TWIST1 (twist family bHLH transcription factor 1)

Score 0.1 to 0.3 (2):
- RAB18 (RAB18, member RAS oncogene family)
- TBC1D20 (TBC1 domain family member 20)

Score below 0.1, mostly text-mined (16):
- FGF2 (fibroblast growth factor 2)
- FGFR3 (fibroblast growth factor receptor 3)
- FGF10 (fibroblast growth factor 10)
- FGFR1 (fibroblast growth factor receptor 1)
- FN1 (fibronectin 1)
- CCND1 (cyclin D1)
- BMP2 (bone morphogenetic protein 2)
- COL2A1 (collagen type II alpha 1 chain)
- ERF (ETS2 repressor factor)
- FGF8 (fibroblast growth factor 8)
- FGF13 (fibroblast growth factor 13)
- PIN1 (peptidylprolyl cis/trans isomerase, NIMA-interacting 1)
- MAPK8 (mitogen-activated protein kinase 8)
- RET (ret proto-oncogene)
- STAT3 (signal transducer and activator of transcription 3)
- FGF19 (fibroblast growth factor 19)
